Organism: Rattus norvegicus
Source: miEAA, GO Annotations indirect mature

microRNAs (1):
- rno-miR-29b-3p

microRNA set: chromosome, centromeric region (GO:0000775)
